GO term: regulation of fungal-type cell wall biogenesis
Species: Nakaseomyces glabratus CBS 138
Database: Gene Ontology annotations
Description: Any process that modulates the process in which a cell wall is synthesized, aggregates, and bonds together. The fungal-type cell wall contains beta-glucan and may contain chitin.
Identifier: GO:0032995
Parent terms: is a regulation of cellular component biogenesis; is a regulation of cell wall organization or biogenesis
Regulates: regulates fungal-type cell wall biogenesis
Child terms with annotated genes: regulation of fungal-type cell wall (1->3)-alpha-glucan biosynthetic process (3); regulation of fungal-type cell wall beta-glucan biosynthetic process (1)
Aspect: biological process
Evidence codes: IEA electronic annotation

Genes annotated directly (2):
- CBK1 (serine/threonine protein kinase CBK1): acts upstream of or within, IEA
- RHO1 (Rho family GTPase RHO1): acts upstream of or within, IEA

Further genes annotated to more specific terms (2):
- CAGL0M09361g
- CAGL0J05632g
